calcium ion-regulated exocytosis of neurotransmitter (GO:0048791)
Homo sapiens, miEAA, GO Annotations indirect mature

microRNAs (234):
hsa-miR-548aq-3p, hsa-miR-8085, hsa-miR-4693-3p, hsa-miR-185-5p, hsa-miR-4784, hsa-miR-377-3p, hsa-miR-4270, hsa-miR-6765-5p, hsa-miR-7159-5p, hsa-miR-770-5p, hsa-miR-4719, hsa-miR-6760-5p, hsa-miR-6878-5p, hsa-miR-206, hsa-miR-6887-5p, hsa-miR-1304-5p, hsa-miR-711, hsa-miR-4775, hsa-miR-3179, hsa-miR-1976, hsa-miR-6516-5p, hsa-miR-5582-3p, hsa-miR-218-5p, hsa-miR-30d-3p, hsa-miR-1305,
hsa-miR-375-3p, hsa-miR-548d-3p, hsa-miR-4712-5p, hsa-miR-340-5p, hsa-miR-513b-5p, hsa-let-7b-3p, hsa-miR-4435, hsa-miR-5590-3p, hsa-miR-139-3p, hsa-miR-424-5p, hsa-miR-139-5p, hsa-miR-4798-5p, hsa-miR-195-5p, hsa-miR-4436b-3p, hsa-miR-342-3p, hsa-miR-6754-5p, hsa-let-7d-5p, hsa-miR-4763-3p, hsa-miR-10b-5p, hsa-miR-6876-5p, hsa-miR-6721-5p, hsa-miR-296-5p, hsa-miR-6856-3p, hsa-miR-7109-5p, hsa-miR-6734-3p,
hsa-miR-3065-3p, hsa-miR-4307, hsa-miR-584-3p, hsa-miR-936, hsa-miR-6770-5p, hsa-miR-4760-3p, hsa-let-7i-5p, hsa-miR-493-5p, hsa-let-7b-5p, hsa-miR-4455, hsa-miR-4306, hsa-miR-548ah-3p, hsa-miR-3185, hsa-miR-1266-3p, hsa-miR-4481, hsa-let-7e-5p, hsa-miR-3915, hsa-miR-5587-3p, hsa-miR-143-3p, hsa-miR-95-5p, hsa-miR-6849-3p, hsa-miR-142-5p, hsa-miR-6875-3p, hsa-miR-4277, hsa-miR-6826-3p,
hsa-miR-202-3p, hsa-miR-3188, hsa-miR-15b-5p, hsa-let-7a-5p, hsa-miR-455-3p, hsa-miR-3150b-3p, hsa-miR-4328, hsa-miR-134-3p, hsa-miR-421, hsa-miR-98-5p, hsa-miR-5010-5p, hsa-miR-497-5p, hsa-miR-4753-3p, hsa-miR-3690, hsa-miR-186-5p, hsa-miR-548h-3p, hsa-miR-1-3p, hsa-miR-6887-3p, hsa-miR-30a-3p, hsa-miR-4458, hsa-miR-4254, hsa-miR-940, hsa-miR-765, hsa-miR-34a-5p, hsa-miR-4310,
hsa-miR-7110-3p, hsa-miR-7847-3p, hsa-miR-2355-5p, hsa-miR-6735-5p, hsa-miR-3187-3p, hsa-miR-606, hsa-miR-4434, hsa-miR-4643, hsa-miR-874-5p, hsa-miR-548bb-3p, hsa-miR-4659b-3p, hsa-miR-4258, hsa-miR-7106-5p, hsa-miR-4789-3p, hsa-miR-1247-5p, hsa-miR-15a-5p, hsa-miR-4514, hsa-miR-3941, hsa-miR-548ae-3p, hsa-miR-3133, hsa-miR-4786-3p, hsa-miR-3202, hsa-miR-5192, hsa-miR-103a-3p, hsa-miR-583,
hsa-miR-548s, hsa-miR-2467-5p, hsa-miR-3926, hsa-miR-3975, hsa-miR-4272, hsa-miR-6893-5p, hsa-miR-4707-3p, hsa-miR-544a, hsa-miR-6868-3p, hsa-miR-6873-3p, hsa-miR-6731-5p, hsa-miR-483-5p, hsa-miR-4684-5p, hsa-miR-3065-5p, hsa-miR-6825-5p, hsa-miR-6841-3p, hsa-miR-5583-5p, hsa-miR-107, hsa-miR-5197-3p, hsa-miR-3190-5p, hsa-miR-142-3p, hsa-miR-8064, hsa-miR-6128, hsa-miR-6795-3p, hsa-let-7c-5p,
hsa-miR-609, hsa-miR-4770, hsa-miR-3675-3p, hsa-miR-5703, hsa-miR-548aj-3p, hsa-miR-4525, hsa-miR-6879-5p, hsa-miR-548x-3p, hsa-miR-4793-3p, hsa-miR-3928-3p, hsa-miR-4655-5p, hsa-miR-6759-5p, hsa-miR-1207-5p, hsa-miR-4659a-3p, hsa-miR-376a-3p, hsa-miR-4286, hsa-miR-614, hsa-miR-106b-5p, hsa-miR-362-3p, hsa-miR-6778-3p, hsa-miR-125b-2-3p, hsa-miR-16-5p, hsa-miR-4745-5p, hsa-miR-545-5p, hsa-miR-3154,
hsa-miR-6088, hsa-miR-4699-3p, hsa-miR-548ac, hsa-miR-6884-5p, hsa-miR-30e-3p, hsa-miR-6731-3p, hsa-miR-6808-5p, hsa-miR-4678, hsa-miR-3130-3p, hsa-miR-3074-5p, hsa-miR-6763-3p, hsa-miR-335-3p, hsa-miR-4742-5p, hsa-miR-5683, hsa-miR-603, hsa-miR-335-5p, hsa-miR-7843-5p, hsa-miR-4632-5p, hsa-miR-505-3p, hsa-miR-4692, hsa-miR-4691-3p, hsa-miR-6743-3p, hsa-miR-548m, hsa-miR-4487, hsa-miR-4516,
hsa-miR-7157-5p, hsa-miR-613, hsa-miR-130b-5p, hsa-miR-4476, hsa-miR-548am-3p, hsa-miR-485-5p, hsa-miR-7162-3p, hsa-miR-6838-5p, hsa-miR-125b-5p, hsa-miR-3129-3p, hsa-miR-588, hsa-miR-4644, hsa-miR-4701-5p, hsa-miR-548j-3p, hsa-miR-3911, hsa-let-7g-5p, hsa-miR-205-3p, hsa-miR-3667-3p, hsa-miR-6748-5p, hsa-let-7f-5p, hsa-miR-449b-3p, hsa-miR-376b-3p, hsa-miR-6772-5p, hsa-miR-6795-5p, hsa-miR-4500,
hsa-miR-8485, hsa-miR-6793-5p, hsa-miR-216b-5p, hsa-miR-548z, hsa-miR-4707-5p, hsa-miR-7152-5p, hsa-miR-329-3p, hsa-miR-7160-3p, hsa-miR-4441
